# Highly expressed in Endothelial progenitor cell

Organism: Mus musculus
Source: miEAA, Cellular miRNAome Highly expressed mature

microRNAs (11):
- mmu-miR-181a-5p
- mmu-let-7f-5p
- mmu-miR-142a-5p
- mmu-miR-26a-5p
- mmu-let-7c-5p
- mmu-miR-21a-5p
- mmu-miR-22-3p
- mmu-miR-150-5p
- mmu-miR-99b-5p
- mmu-miR-92a-3p
- mmu-miR-191-5p
